Amycolatopsis mediterranei S699: curated Gene Ontology annotations
Source: UniProt-GOA
Evidence codes: IDA direct assay; ISS sequence or structural similarity

extracellular region (cellular component, GO:0005576)
- cut1 (Cutinase): located in, IDA PMID:19806375; located in, IDA PMID:35195792

antibiotic biosynthetic process (biological process, GO:0017000)
- rifN (Kanosamine kinase): involved in, IDA PMID:12207505

medium-chain fatty acid catabolic process (biological process, GO:0051793)
- cut1: involved in, IDA PMID:21145735; involved in, IDA PMID:33598102

triglyceride catabolic process (biological process, GO:0019433)
- cut1: involved in, IDA PMID:21145735

carboxylesterase activity (molecular function, GO:0106435)
- cut1: enables, IDA PMID:21145735; enables, IDA PMID:35195792; enables, IDA PMID:33598102

cutinase activity (molecular function, GO:0050525)
- cut1: enables, ISS

phosphotransferase activity, alcohol group as acceptor (molecular function, GO:0016773)
- rifN: enables, IDA PMID:12207505

triacylglycerol lipase activity (molecular function, GO:0004806)
- cut1: enables, IDA PMID:21145735
